congenital secretory sodium diarrhea 8
Rattus norvegicus, Alliance of Genome Resources disease annotations

A secretory diarrhea that has material basis in homozygous or compound heterozygous mutation in the SLC9A3 gene on chromosome 5p15.

Identifier: DOID:0060777
Synonyms: congenital sodium diarrhea; CSD; DIAR8; SLC9A3-RELATED CONDITION
Parent terms: is a secretory diarrhea; is a autosomal recessive disease; is a congenital diarrhea
Evidence codes: IEA electronic annotation

Associated genes (1):
- Slc9a3 (solute carrier family 9 member A3): implicated via orthology, IEA based on SLC9A3 (Hsa)
